CLDN12 (Homo sapiens): relations recorded in curated interaction databases

CLDN12 interacts with ATF2 (BIND) [PMID 15546613]; DDX39A (BioGRID) [PMID 32393512]; E2F1 (BIND) [PMID 11799067]; E2F4 (BIND) [PMID 11799067, 15525513, 15782160]; ECHS1 (IntAct/BioGRID) [PMID 21988832]; ELAVL1 (BioGRID) [PMID 19322201]; FLI1 (BIND) [PMID 15735734]; FUCA2 (IntAct/BioGRID) [PMID 28514442]; GCM1 (BIND) [PMID 15864327]; HNRNPL (BioGRID) [PMID 28611215]; JUN (BIND) [PMID 15546613]; KMT2A (BIND) [PMID 15960974]; POLR2A (BIND) [PMID 15899964]; RBL2 (BIND) [PMID 15525513]; SEC13 (IntAct/BioGRID) [PMID 21988832]; SIM2 (BIND) [PMID 11782478]; STRN4 (IntAct/BioGRID/HPRD) [PMID 16169070]; SUZ12 (BIND) [PMID 15225548]; TAF1 (BIND) [PMID 15899964]; TRARG1 (BioGRID) [PMID 32296183]; TRIM25 (BioGRID) [PMID 29117863].